# LCLC97TM1

Organism: Homo sapiens
Source: Harmonizome dataset CCLE Cell Line Gene Mutation Profiles
Set type: cell line
Association: gene-cell line associations by mutation of gene in cell line
Measurement: gene mutation by hybrid capture sequencing

disease: carcinoma, large cell (Cell Line Ontology, CLO_0007283)

Genes (103):
NLRP1, CILK1, YWHAQ, MAP3K13, TENM1, GRIN2B, NR1H2, GRIA3, ARHGAP29, ITIH6, ACVR1C, FLNC, EDN1, ABCC3, DST, ADGRG4, RPS6KB1, FLI1, NCAM1, GLI1, SRMS, MAP3K14, TP63, HSPB1, TP53,
MAF, MALT1, TRIM33, IRS2, FANCA, ULK1, EPHA5, ARHGEF10, PIK3CG, ERBB4, MAPKBP1, ADAM28, MAP3K1, BCR, CXCL12, TEC, ADCK1, ALPK1, STARD3, HEPH, HIF1A, SLC22A15, ERCC2, FGFR3, RAPGEF2,
MTUS2, EP300, CREB3L2, MAPKAPK3, VEGFC, CDK14, TTBK1, COL1A1, CASP4, AURKC, PGGT1B, PMS1, FGFR4, TMEM123, SCARA5, AAK1, AKAP12, PAX3, EIF4E, EPHB3, ITPR2, EIF4G1, TNKS2, SET, NUP214,
FN1, TNN, STK25, DNAH8, TRPS1, CUBN, EIF3A, EPHA6, GUCY2C, MAML3, PRKG1, NPR1, NFIA, ILK, MAST4, KAT6B, ADAM17, HNF1A, KRAS, CLTCL1, CACNB2, TLK1, SEMA3B, CEP43, DACH1,
RPS6KA5, PRKDC, AFF3
